prune belly syndrome
Caenorhabditis elegans, Alliance of Genome Resources disease annotations

A syndrome that is characterized by megacystis with disorganized detrusor muscle, cryptorchidism, and thin abdominal musculature with overlying lax skin and that has material basis in homozygous mutation in the CHRM3 gene on chromosome 1q43.

Identifier: DOID:0060889
Synonyms: abdominal muscle deficiency syndrome; absence of abdominal muscles with urinary tract abnormality and cryptorchidism; congenital absence of the abdominal muscles; Eagle-Barrett syndrome; EGBRS; Obrinsky syndrome
Parent terms: is a autosomal recessive disease; is a syndrome; is a Multiple Abnormalities
Evidence codes: IEA electronic annotation

Associated genes (1):
- gar-3 (Muscarinic acetylcholine receptor gar-3): implicated via orthology, IEA based on CHRM3 (Hsa)
